Therapeutic Target Database, clinical trial target

Drugs by highest clinical status
Phase 2: BAY-X-7195 (modulator)
Discontinued in Phase 2: AS-35 (modulator); DS-4574 (modulator); Sulukast (modulator)
Terminated: MDL-43291 (modulator); LY-290154 (modulator); FPL-55712 (modulator); ICI-198615 (antagonist)
Investigative: HAMI3379 (antagonist); [3H]LTC4 (agonist); N-methyl LTC4 (agonist); CGP-57698 (modulator); BAYu9773 (antagonist); BayCysLT2 (antagonist); pobilukast (antagonist); LTD4 (agonist); LTC4 (agonist); LTE4 (agonist)

Function: The response is mediated via a G-protein that activates a phosphatidylinositol-calcium second messenger system. Stimulation by BAY u9773, a partial agonist, induces specific contractions of pulmonary veins and might also have an indirect role in the relaxation of the pulmonary vascular endothelium. The rank order of affinities for the leukotrienes is LTC4 = LTD4 >> LTE4. Receptor for cysteinyl leukotrienes.
Class: GPCR rhodopsin
Synonyms: hGPCR21; PSEC0146; HPN321; Gprotein coupled receptor HG57; Gprotein coupled receptor GPCR21; G-protein coupled receptor HG57; G-protein coupled receptor GPCR21; Cysteinyl leukotriene receptor 2; CysLTR2; CYSLT2R; CYSLT2
Gene: CYSLTR2
Target: Leukotriene CysLT2 receptor (CYSLTR2)
